# mmu-miR-691

Organism: Mus musculus
Source: Enrichr library miRTarBase 2017
Set type: experimentally supported targets of a microRNA
Resource: http://mirtarbase.mbc.nctu.edu.tw/

Genes (23):
Sp4 C1ORF21 Utp23 Slc7a14 Syndig1l Adamtsl1 Wtap Piezo2 Pcgf2 Ndrg1 Sik3 Inpp5d Cnnm1 Intu Arl6ip1 C12ORF56 Atp2b1 Hlcs Cbln2 Dapl1 Cdk7 Gdpgp1 Lhfpl3
